Esophagitis
Homo sapiens, Harmonizome dataset DisGeNET Gene-Disease Associations

Link: https://www.disgenet.org/browser/0/1/0/C0014868
Set type: disease
Association: gene-disease associations curated from genetic association studies
Measurement: genetic association by data aggregation from genome-wide association and other genetic association studies

Genes (98):
- SEL1L (SEL1L adaptor subunit of SYVN1 ubiquitin ligase)
- SLC6A8 (solute carrier family 6 member 8)
- SLC6A5 (solute carrier family 6 member 5)
- CCL11 (C-C motif chemokine ligand 11)
- CALCR (calcitonin receptor)
- RPL11 (ribosomal protein L11)
- ADGRV1 (adhesion G protein-coupled receptor V1)
- CARMIL2 (capping protein regulator and myosin 1 linker 2)
- RPS6KB2 (ribosomal protein S6 kinase B2)
- IL1B (interleukin 1 beta)
- PLCL1 (phospholipase C like 1 (inactive))
- NPNT (nephronectin)
- SOD2 (superoxide dismutase 2)
- NQO1 (NAD(P)H quinone dehydrogenase 1)
- POSTN (periostin)
- IL18 (interleukin 18)
- PTGS1 (prostaglandin-endoperoxide synthase 1)
- FGF9 (fibroblast growth factor 9)
- CCL26 (C-C motif chemokine ligand 26)
- HLA-DMA (major histocompatibility complex, class II, DM alpha)
- ATRNL1 (attractin like 1)
- SMO (smoothened, frizzled class receptor)
- ASRGL1 (asparaginase and isoaspartyl peptidase 1)
- ALPP (alkaline phosphatase, placental)
- CDKN2C (cyclin dependent kinase inhibitor 2C)
- TP53 (tumor protein p53)
- CCL27 (C-C motif chemokine ligand 27)
- CALR (calreticulin)
- SLC19A1 (solute carrier family 19 member 1)
- TNF (tumor necrosis factor)
- MT-CO1 (mitochondrially encoded cytochrome c oxidase I)
- GSTP1 (glutathione S-transferase pi 1)
- MEN1 (menin 1)
- PHGDH (phosphoglycerate dehydrogenase)
- IL10 (interleukin 10)
- DEGS1 (delta 4-desaturase, sphingolipid 1)
- PGA5 (pepsinogen A5)
- IL1RN (interleukin 1 receptor antagonist)
- PLCE1 (phospholipase C epsilon 1)
- FERMT1 (FERM domain containing kindlin 1)
- PDCD1LG2 (programmed cell death 1 ligand 2)
- S100A8 (S100 calcium binding protein A8)
- CALCA (calcitonin related polypeptide alpha)
- PLB1 (phospholipase B1)
- POU5F1 (POU class 5 homeobox 1)
- CDKN1A (cyclin dependent kinase inhibitor 1A)
- TLR2 (toll like receptor 2)
- IL6 (interleukin 6)
- ATP12A (ATPase H+/K+ transporting non-gastric alpha2 subunit)
- NR1H4 (nuclear receptor subfamily 1 group H member 4)
- CASP3 (caspase 3)
- ATAD1 (ATPase family AAA domain containing 1)
- MT-CO2 (mitochondrially encoded cytochrome c oxidase II)
- GLRA1 (glycine receptor alpha 1)
- PDLIM3 (PDZ and LIM domain 3)
- GPHN (gephyrin)
- GLRB (glycine receptor beta)
- EGFR (epidermal growth factor receptor)
- NAT10 (N-acetyltransferase 10)
- ATP4A (ATPase H+/K+ transporting subunit alpha)
- TLR3 (toll like receptor 3)
- NFE2L2 (NFE2 like bZIP transcription factor 2)
- SOX2 (SRY-box transcription factor 2)
- CASP1 (caspase 1)
- DKK1 (dickkopf Wnt signaling pathway inhibitor 1)
- IL13 (interleukin 13)
- TRPV1 (transient receptor potential cation channel subfamily V member 1)
- ARSA (arylsulfatase A)
- PTGS2 (prostaglandin-endoperoxide synthase 2)
- TGFB1 (transforming growth factor beta 1)
- HES1 (hes family bHLH transcription factor 1)
- CDKN1B (cyclin dependent kinase inhibitor 1B)
- TCF4 (transcription factor 4)
- PGM3 (phosphoglucomutase 3)
- IL1R1 (interleukin 1 receptor type 1)
- NOX5 (NADPH oxidase 5)
- PSPH (phosphoserine phosphatase)
- CXCL8 (C-X-C motif chemokine ligand 8)
- PRKCA (protein kinase C alpha)
- EGF (epidermal growth factor)
- DKK4 (dickkopf Wnt signaling pathway inhibitor 4)
- PLA2G1B (phospholipase A2 group IB)
- NOTCH1 (notch receptor 1)
- YWHAZ (tyrosine 3-monooxygenase/tryptophan 5-monooxygenase activation protein zeta)
- CDX2 (caudal type homeobox 2)
- CYP2C19 (cytochrome P450 family 2 subfamily C member 19)
- EDN1 (endothelin 1)
- SLC2A10 (solute carrier family 2 member 10)
- ATP7A (ATPase copper transporting alpha)
- IL1A (interleukin 1 alpha)
- EPAS1 (endothelial PAS domain protein 1)
- SLPI (secretory leukocyte peptidase inhibitor)
- FUT3 (fucosyltransferase 3 (Lewis blood group))
- ADAM12 (ADAM metallopeptidase domain 12)
- ADAM9 (ADAM metallopeptidase domain 9)
- ADAMTS2 (ADAM metallopeptidase with thrombospondin type 1 motif 2)
- GABPA (GA binding protein transcription factor subunit alpha)
- CDKN2B (cyclin dependent kinase inhibitor 2B)
